Organism: Homo sapiens
Source: miEAA, miRTarBase mature

microRNAs (48):
- hsa-let-7g-3p
- hsa-miR-106a-5p
- hsa-miR-106b-5p
- hsa-miR-125a-5p
- hsa-miR-146a-5p
- hsa-miR-17-5p
- hsa-miR-186-3p
- hsa-miR-20a-5p
- hsa-miR-20b-5p
- hsa-miR-214-3p
- hsa-miR-302a-3p
- hsa-miR-302b-3p
- hsa-miR-302c-3p
- hsa-miR-302d-3p
- hsa-miR-302e
- hsa-miR-372-3p
- hsa-miR-373-3p
- hsa-miR-4438
- hsa-miR-4640-5p
- hsa-miR-4726-5p
- hsa-miR-4731-5p
- hsa-miR-4735-5p
- hsa-miR-4775
- hsa-miR-5089-5p
- hsa-miR-512-3p
- hsa-miR-519d-3p
- hsa-miR-520a-3p
- hsa-miR-520b-3p
- hsa-miR-520c-3p
- hsa-miR-520d-3p
- hsa-miR-520e-3p
- hsa-miR-520g-3p
- hsa-miR-520h
- hsa-miR-526b-3p
- hsa-miR-5589-5p
- hsa-miR-590-3p
- hsa-miR-619-5p
- hsa-miR-6504-3p
- hsa-miR-6506-5p
- hsa-miR-6508-3p
- hsa-miR-6512-3p
- hsa-miR-6720-5p
- hsa-miR-6807-5p
- hsa-miR-6849-3p
- hsa-miR-6853-5p
- hsa-miR-7151-3p
- hsa-miR-93-5p
- hsa-miR-98-5p

microRNA set: CCL5
